Organism: Homo sapiens
Source: CellMarker 2.0
Tissue: Cornea
Condition: normal

Marker genes (13):
- ALCAM (activated leukocyte cell adhesion molecule): reported as CD166; experiment (PMID 28032398)
- CD34 (CD34 molecule): experiment (PMID 28032398)
- CD44 (CD44 molecule (IN blood group)): experiment (PMID 28032398)
- CD47 (CD47 molecule): experiment (PMID 28032398)
- CDH2 (cadherin 2): reported as CD325; experiment (PMID 28032398)
- ENG (endoglin): experiment (PMID 28032398)
- ICAM1 (intercellular adhesion molecule 1): reported as CD54; experiment (PMID 28032398)
- LGR5 (leucine rich repeat containing G protein-coupled receptor 5): experiment (PMID 23553870)
- MCAM (melanoma cell adhesion molecule): reported as CD146; experiment (PMID 28032398)
- NECTIN2 (nectin cell adhesion molecule 2): reported as CD112; experiment (PMID 28032398)
- NT5E (5'-nucleotidase ecto): reported as CD73; experiment (PMID 28032398)
- THY1 (Thy-1 cell surface antigen): reported as CD90; experiment (PMID 28032398)
- VCAM1 (vascular cell adhesion molecule 1): reported as CD106; experiment (PMID 28032398)

Cell type: Endothelial cell, Cornea
Cell Ontology: CL:0000115
Papers: Corneal endothelial cell fate is maintained by LGR5 through the regulation of hedgehog and Wnt pathway. Stem cells (Dayton, Ohio) 2013 (PMID 23553870) | Cultivation and characterisation of the surface markers and carbohydrate profile of human corneal endothelial cells. Clinical & experimental ophthalmology 2016 (PMID 28032398)
